# MP_ABNORMAL_COMPACT_BONE_VOLUME

Organism: Mus musculus
Source: MSigDB 2026.2.Mm, Mammalian Phenotype Ontology

any anomaly in the amount of space occupied by compact bone tissue in the skeleton

Members (18):
F2r, Fam210a, Fgfr3, Galnt3, Gata1, Gsk3b, Ighm, Jak1, Lgals3, Notch2, Npffr2, Postn, Ppard, Prdm5, Slc10a7, Sost, Stat1, Thra

Exact source: MP:0010963
